Organism: Gallus gallus
Source: Gene Ontology annotations
Aspect: biological process
Evidence codes: IDA direct assay; IEA electronic annotation

Genes annotated directly (1):
- ALCAM (activated leukocyte cell adhesion molecule): involved in, IDA PMID:22421359

Genes annotated directly: involved in, IEA (4):
- SLIT3 (slit guidance ligand 3)
- NRP2 (neuropilin 2)
- SLIT1 (slit guidance ligand 1)
- SLIT2 (slit guidance ligand 2)

GO term: axon extension involved in axon guidance
The long distance growth of a single cell process, that is involved in the migration of an axon growth cone, where the migration is directed to a specific target site by a combination of attractive and repulsive cues.
Identifier: GO:0048846
Parent terms: is a axon extension; part of axon guidance
